# G protein-coupled receptor binding

Organism: Canis lupus familiaris
Source: Gene Ontology annotations
Aspect: molecular function
Evidence codes: IBA biological aspect of ancestor; IEA electronic annotation

Binding to a G protein-coupled receptor.

Genes annotated directly: enables, IEA (37):
- DNAJA1 (DnaJ heat shock protein family (Hsp40) member A1)
- GNAT1 (G protein subunit alpha transducin 1)
- FYN (FYN proto-oncogene, Src family tyrosine kinase)
- GNAS (GNAS complex locus)
- TAFA5 (TAFA chemokine like family member 5)
- GNA13 (G protein subunit alpha 13)
- INSL3 (insulin like 3)
- GNAI1 (G protein subunit alpha i1)
- MARCO (macrophage receptor with collagenous structure)
- STK32A (serine/threonine kinase 32A)
- PYY (peptide YY)
- GNAL (G protein subunit alpha L)
- PACRG (parkin coregulated)
- GNA15 (G protein subunit alpha 15)
- SCT (secretin)
- GNAI2 (G protein subunit alpha i2)
- PPY (pancreatic polypeptide)
- S1PR1 (sphingosine-1-phosphate receptor 1)
- GNA12 (G protein subunit alpha 12)
- GNAT3 (G protein subunit alpha transducin 3)
- GNAZ (G protein subunit alpha z)
- GNAT2 (G protein subunit alpha transducin 2)
- POMC (proopiomelanocortin)
- ARRB2 (arrestin beta 2)
- GNAQ (G protein subunit alpha q)
- STUB1 (STIP1 homology and U-box containing protein 1)
- GPR15LG (G protein-coupled receptor 15 ligand)
- ARHGEF1 (Rho guanine nucleotide exchange factor 1)
- S1PR2 (sphingosine-1-phosphate receptor 2)
- PRKN (parkin RBR E3 ubiquitin protein ligase)
- GNA11 (G protein subunit alpha 11)
- ARRB1 (arrestin beta 1)
- STK32B (serine/threonine kinase 32B)
- GNAO1 (G protein subunit alpha o1)
- USP20 (ubiquitin specific peptidase 20)
- GNA14 (G protein subunit alpha 14)
- GNAI3 (G protein subunit alpha i3)

Genes annotated directly: enables, IEA; IBA (5):
- ARHGEF12 (Rho guanine nucleotide exchange factor 12)
- NPB (neuropeptide B)
- ARHGEF11 (Rho guanine nucleotide exchange factor 11)
- SAG (S-antigen visual arrestin)
- A0A8I3NGZ9

Genes annotated directly: enables, IBA; IEA (7):
ARR3 GPRASP2 GRK2 GRK3 RLN3 STK32C UTS2B

Further genes annotated to more specific terms (175):
A0A8I3MUT0, A0A8I3PE90, A0A8I3PKQ4, A0A8I3S210, A0A8I3S2K6, ACE, ADM, ADRA2A, AGRP, AGT, AGTR1, AKAP5, APELA, APLN, APLP1, ARRDC3, ASIP, AVP, BAMBI, BBS1, C3, CALCA, CALCB, CAV2, CBD103,
CCDC88C, CCKBR, CCL1, CCL13, CCL14, CCL16, CCL17, CCL19, CCL2, CCL20, CCL21, CCL22, CCL23, CCL24, CCL25, CCL26, CCL28, CCL3, CCL4, CCL5, CCL7, CCL8, CCR2, CCRL2, CKLF,
CLIC6, CMTM1, CNIH4, CNRIP1, CRH, CRSP-2, CRSP-3, CRSP-4, CTHRC1, CX3CL1, CX3CR1, CXCL10, CXCL11, CXCL12, CXCL13, CXCL14, CXCL16, CXCL17, CXCL8, DEFB1, DEFB109B, DEFB110, DEFB114, DEFB4A, DNAJC14,
DVL1, DVL2, DVL3, EDN1, EDN2, EDN3, FEM1A, FZD1, GAL, GCG, GHRH, GHRL, GIP, GOPC, GPHA2, GPHB5, HCRT, HOMER1, HOMER2, HOMER3, ITCH, LOC102156933, LOC106557449, LOC119868797, LOC119879418,
LOC480601, LRP6, MAGI2, MLN, MRAP2, MSMP, MYOC, NARS1, NECAB2, NEDD4, NES, NHERF1, NMB, NMU, NPFFR2, NPY, NTS, OXT, P2RY1, P2RY2, PALM, PDYN, PENK, PHB1, PMCH,
PNOC, PPBP, PRLH, PRNP, PSMC5, PTCH1, PTCH2, PTH, QRFP, RALA, RAPGEF2, REEP1, REEP2, RNF43, RPGRIP1L, RSPO3, RTP1, RTP3, RTP4, RTP5, S100A14, SFRP1, TAC1, TAC4, TFF2,
UCN, UCN3, USP4, VIP, VPS35, WNT1, WNT10A, WNT10B, WNT11, WNT16, WNT2, WNT2B, WNT3, WNT3A, WNT4, WNT5A, WNT5B, WNT6, WNT7A, WNT7B, WNT8A, WNT8B, WNT9A, WNT9B, ZNRF3

Identifier: GO:0001664
Synonyms: G protein coupled receptor binding; G-protein coupled receptor binding
Parent terms: is a signaling receptor binding
Child terms with annotated genes: frizzled binding (33); smoothened binding (3); thyrotropin-releasing hormone receptor binding (3); opioid receptor binding (6); adenosine receptor binding (4); adrenergic receptor binding (9); adrenomedullin receptor binding (1); angiotensin receptor binding (2); bradykinin receptor binding (2); C5a anaphylatoxin chemotactic receptor binding (1); calcitonin receptor binding (5); cannabinoid receptor binding (1); endothelial differentiation G protein-coupled receptor binding (2); gastric inhibitory polypeptide receptor binding (1); ghrelin receptor binding (1); glucagon receptor binding (2); motilin receptor binding (1); G protein-coupled serotonin receptor binding (2); olfactory receptor binding (5); oxytocin receptor binding (1); parathyroid hormone receptor binding (1); prostanoid receptor binding (2); proteinase activated receptor binding (1); taste receptor binding (1); vasopressin receptor binding (2); G protein-coupled glutamate receptor binding (6); chemokine receptor binding (55); dopamine receptor binding (12); neuropeptide receptor binding (33)
